Organism: Homo sapiens
Source: Enrichr library Rare Diseases GeneRIF Gene Lists
Set type: genes associated with a disease
Resource: https://www.ncbi.nlm.nih.gov/gene/about-generif

Genes (51):
- CDK1 (cyclin dependent kinase 1)
- SLC1A2 (solute carrier family 1 member 2)
- SOD1 (superoxide dismutase 1)
- AKAP12 (A-kinase anchoring protein 12)
- HSPB8 (heat shock protein family B (small) member 8)
- IL6 (interleukin 6)
- BAG3 (BAG cochaperone 3)
- TNF (tumor necrosis factor)
- RHO (rhodopsin)
- IL1B (interleukin 1 beta)
- STUB1 (STIP1 homology and U-box containing protein 1)
- HSPE1 (heat shock protein family E (Hsp10) member 1)
- MIR125A (microRNA 125a)
- IRAK1 (interleukin 1 receptor associated kinase 1)
- CSNK2A1 (casein kinase 2 alpha 1)
- CD14 (CD14 molecule)
- HSPBP1 (HSPA (Hsp70) binding protein 1)
- SACS (sacsin molecular chaperone)
- VCP (valosin containing protein)
- HSPB3 (heat shock protein family B (small) member 3)
- MT-ND1 (mitochondrially encoded NADH dehydrogenase 1)
- SLC6A6 (solute carrier family 6 member 6)
- GFAP (glial fibrillary acidic protein)
- DNAJB2 (DnaJ heat shock protein family (Hsp40) member B2)
- HSPB2 (heat shock protein family B (small) member 2)
- FKBP4 (FKBP prolyl isomerase 4)
- MAPK3 (mitogen-activated protein kinase 3)
- PPARGC1A (PPARG coactivator 1 alpha)
- HSPA4 (heat shock protein family A (Hsp70) member 4)
- TRPC1 (transient receptor potential cation channel subfamily C member 1)
- HSPA4L (heat shock protein family A (Hsp70) member 4 like)
- AR (androgen receptor)
- HSPB1 (heat shock protein family B (small) member 1)
- E2F1 (E2F transcription factor 1)
- HSPB6 (heat shock protein family B (small) member 6)
- MAPK1 (mitogen-activated protein kinase 1)
- FUS (FUS DNA/RNA binding protein)
- DDX20 (DEAD-box helicase 20)
- TRPV4 (transient receptor potential cation channel subfamily V member 4)
- CRYAB (crystallin alpha B)
- TLR4 (toll like receptor 4)
- NMU (neuromedin U)
- MBL2 (mannose binding lectin 2)
- HSPA12B (heat shock protein family A (Hsp70) member 12B)
- HMOX1 (heme oxygenase 1)
- SLC30A3 (solute carrier family 30 member 3)
- HSF1 (heat shock transcription factor 1)
- SNCA (synuclein alpha)
- VAPB (VAMP associated protein B and C)
- HSP90AA1 (heat shock protein 90 alpha family class A member 1)
- NMS (neuromedin S)

Set: Spinal shock
